GO term: locomotion
Species: Macaca mulatta
Database: Gene Ontology annotations
Description: Self-propelled movement of a cell or organism from one location to another.
Identifier: GO:0040011
Parent terms: is a biological_process
Child terms with annotated genes: swimming (1); taxis (231); multicellular organismal locomotion (1)
Aspect: biological process
Evidence codes: IBA biological aspect of ancestor; IEA electronic annotation

Genes annotated directly (3):
- HCRTR2 (hypocretin receptor 2): involved in, IEA
- WDR1 (WD repeat domain 1): involved in, IBA
- SHANK3 (SH3 and multiple ankyrin repeat domains 3): involved in, IEA

Further genes annotated to more specific terms (233):
LOC100424064, GPR183, SEMA4A, ARHGEF16, JAML, GNA14, PTAFR, CCR3, CXCR4, C3, LOC693962, CCL24, CCR5, SEMA5B, PPIB, RAB13, CCR10, CALCA, NTN1, SEMA4B, PPBP, CCR9, PIK3CA, SEMA6D, SEMA6B,
CD300H, PRKCQ, LOC721200, SYK, CCL1, SEMA6A, CXCL6, SEMA3D, DEFB130B, HMGB2, MSMP, CX3CL1, S1PR1, LOC100426537, PROK2, S100A8, SEMA3C, CX3CR1, TRPM4, CTSG, NCKAP1L, CCR6, CCR1, GAS6, SLIT3,
KIT, PLCB2, EP300, SEMA5A, ANXA1, EDN3, CCL11, ACKR3, GPR35, NRG1, ADGRE2, PLEC, NINJ1, LOC100425237, PIP5K1A, VEGFA, HOXB9, VEGFB, LOC114673087, CXCR5, NRP1, ALOX5, LGALS3, C5, NRG3,
CXCR1, CCL5, ACKR2, LOC701946, CXCL9, MDK, CCRL2, HGF, CCL16, PARVA, CCL19, SEMA3A, AGTR1, DEFB114, SEMA3F, CCL7, MET, CCL23, A0A5F8A3D7, DOCK4, BIN2, LOC707363, PTPRO, CCL2, XCR1,
SEMA4D, XCL1, LOC723314, PF4, TAFA4, LEF1, CXCL11, CCR2, CXCR2, LOC100423954, CCR4, RAC1, CYP7B1, CORO1C, ITGAV, CCL21, PDGFB, IL17RC, ELMO1, GPR25, LOC114680396, UNC5C, TNFSF11, RHOG, EGR3,
CXCL16, CCL3, CCR8, EPHB1, LOC100430627, CXCL13, CXCL1, CCL20, SCG2, PTN, PIKFYVE, EPHA2, CCL14, SEMA3E, BCAR1, CCL18, SEMA3B, SBDS, FES, FER, SLIT2, CCL27, CCR7, SEMA4F, FFAR2,
EDN2, ACKR4, CCL8, HBEGF, CCL26, CCL17, PRKCD, CXCL10, RNASE3, CORO1A, WNT5A, SEMA6C, CXADR, LOC114675435, PLXNA3, DPEP1, SLIT1, CCL22, LOC703390, CXCR3, TREM1, EDNRB, RHOA, CXCR6, PDGFRB,
NR4A1, FGF10, SEMA7A, CXCL8, CCL4L1, CCL28, HSD3B7, NPPC, C3AR1, PDGFRA, A0A1D5QGH4, FLT1, PTGDR2, LOC694235, ELMO2, DEFB4, FGF7, SEMA3G, PGF, ITGB2, CXCL12, LOC114676064, RAC3, PPIA, S100A9,
SEMA4C, GBF1, AZU1, ROBO1, C5AR1, CH25H, CORO1B, CCL13, LOC714514, CCL25, VEGFD, CCL15, GAB1, CXCL14, PDGFA, RAC2, PTPRJ, CCN3, ANGPT1, CXCL3, CMKLR1, ELMO3, PLXNA4, SEMA4G, CXCL17,
C5AR2, PF4V1, VEGFC, APOA1, ITGB3, LOC100423131, ARRB2, SLC12A2
